Highly expressed in Bone marrow mesenchymal stem cell
Rattus norvegicus, miEAA, Cellular miRNAome Highly expressed mature

microRNAs (10):
rno-let-7c-5p rno-miR-100-5p rno-miR-10a-5p rno-miR-10b-5p rno-miR-127-3p rno-miR-143-3p rno-miR-191a-5p rno-miR-21-5p rno-miR-22-3p rno-miR-27a-3p
